GO term: myosin binding
Species: Sus scrofa
Database: Gene Ontology annotations
Description: Binding to a myosin; myosins are any of a superfamily of molecular motor proteins that bind to actin and use the energy of ATP hydrolysis to generate force and movement along actin filaments.
Identifier: GO:0017022
Parent terms: is a cytoskeletal protein binding
Child terms with annotated genes: myosin V binding (12); myosin light chain binding (5); myosin heavy chain binding (8); myosin II binding (7); myosin VI binding (2)
Aspect: molecular function
Evidence codes: IBA biological aspect of ancestor; IEA electronic annotation; ISS sequence or structural similarity

Genes annotated directly (4):
- HAP1 (huntingtin associated protein 1): enables, IBA
- MYRIP (myosin VIIA and Rab interacting protein): enables, IBA; IEA
- TRAK2 (trafficking kinesin protein 2): enables, IBA
- RHOA (ras homolog family member A): enables, ISS; IEA

Genes annotated directly: enables, IEA (14):
- ACTC1 (actin alpha cardiac muscle 1)
- ANKS4B (ankyrin repeat and sterile alpha motif domain containing 4B)
- ARFGEF1 (ADP ribosylation factor guanine nucleotide exchange factor 1)
- CALD1 (caldesmon 1)
- GIPC1 (GIPC PDZ domain containing family member 1)
- KIRREL1 (kirre like nephrin family adhesion molecule 1)
- LARP6 (La ribonucleoprotein 6, translational regulator)
- MYBPC1 (myosin binding protein C1)
- MYBPC3 (myosin binding protein C3)
- NPHS1 (NPHS1 adhesion molecule, nephrin)
- RALA (RAS like proto-oncogene A)
- TRIM32 (tripartite motif containing 32)
- TRPM7 (transient receptor potential cation channel subfamily M member 7)
- VEZT (vezatin, adherens junctions transmembrane protein)

Further genes annotated to more specific terms (31):
A0A8W4FN58 CALML4 CORO1A CXCR4 GCSAM IQGAP3 LIMCH1 LLGL2 LMTK2 MYL9 MYLK2 NKD2 RAB10 RAB11A RAB14 RAB25 RAB27A RAB27B RAB39B RAB3A RAB3B RAB3D RAB6B RAB8A SHROOM1
SHROOM4 SPATA6 SPATA6L SPTBN5 STXBP5 STXBP5L
